Organism: Mus musculus
Source: MSigDB 2026.2.Mm, GO biological process

Members (25):
- Atp1b2 (ATPase, Na+/K+ transporting, beta 2 polypeptide)
- Bmerb1 (bMERB domain containing 1)
- Ccr2 (C-C motif chemokine receptor 2)
- Cers2 (ceramide synthase 2)
- Crkl (Crk like proto-oncogene, adaptor protein)
- Csf1 (colony stimulating factor 1 (macrophage))
- Cx3cl1 (C-X3-C motif chemokine ligand 1)
- Cx3cr1 (C-X3-C motif chemokine receptor 1)
- Efemp1 (epidermal growth factor-containing fibulin-like extracellular matrix protein 1)
- Fas (Fas cell surface death receptor)
- Fgf9 (fibroblast growth factor 9)
- Fubp1 (far upstream element (FUSE) binding protein 1)
- Gpr183 (G protein-coupled receptor 183)
- Grin1 (glutamate receptor, ionotropic, NMDA1 (zeta 1))
- Idh2 (isocitrate dehydrogenase 2 (NADP+), mitochondrial)
- Lrp1 (low density lipoprotein receptor-related protein 1)
- Ntm (neurotrimin)
- P2rx4 (purinergic receptor P2X, ligand-gated ion channel 4)
- P2ry12 (purinergic receptor P2Y, G-protein coupled 12)
- Ptger2 (prostaglandin E receptor 2 (subtype EP2))
- Ptprz1 (protein tyrosine phosphatase receptor type Z, polypeptide 1)
- Stap1 (signal transducing adaptor family member 1)
- Tiam1 (T cell lymphoma invasion and metastasis 1)
- Trem2 (triggering receptor expressed on myeloid cells 2)
- Vim (vimentin)

Gene set: GOBP_REGULATION_OF_GLIAL_CELL_MIGRATION
regulation of glial cell migration
Exact source: GO:1903975
